Structure: mechanosensory neuron
Species: Caenorhabditis elegans
Database: WormBase anatomy annotations
Description: neuron that senses and responds to mechanical stimuli, such as touch.
Identifier: WBbt:0008431
Parent terms: is a sensory neuron
Child terms with annotated genes: IL1 neuron (817); touch receptor neuron (2731); outer labial neuron (3654); FLP (1080); PVD (3049); deirid neuron (1001)
Further genes annotated only to more specific terms: 6171

Genes expressed here (14):
- asic-1 (Degenerin-like protein asic-1): WBPaper00045291
- dip-2 (AMP-dependent synthetase/ligase domain-containing protein;DMAP1-binding domain-containing protein): WBPaper00055562
- eel-1 (HECT-type E3 ubiquitin transferase): WBPaper00051148
- fkh-9 (Forkhead transcription factor fkh-9): WBPaper00048988
- nefr-1 (Protein kinase domain-containing protein): WBPaper00058719
- nmgp-1 (Neuronal Membrane GlycoProtein): WBPaper00062210
- pat-12 (Protein pat-12): WBPaper00037850
- ppm-2 (putative protein phosphatase 2C T23F11.1): WBPaper00045251
- ric-4 (Synaptosomal-associated protein): WBPaper00006136
- sad-1 (Serine/threonine kinase SAD-1): WBPaper00045350
- spas-1 (Spastin homolog): WBPaper00053032
- tiar-1 (Cytotoxic granule-associated RNA binding protein tiar-1;RRM domain-containing protein): WBPaper00057142
- tiar-2 (RRM domain-containing protein): WBPaper00057142
- uev-3 (UBC core domain-containing protein;Ubiquitin-conjugating enzyme E2 ): WBPaper00036408
